PMC6931156 F3
Homo sapiens, Enrichr library PFOCR Pathways 2023

Study: PMC6931156
Set type: genes read from a pathway figure of a published paper
Resource: https://pfocr.wikipathways.org/

Genes (10):
- ALS2 (alsin Rho guanine nucleotide exchange factor ALS2)
- CHMP2B (charged multivesicular body protein 2B)
- LRRK2 (leucine rich repeat kinase 2)
- RAB10 (RAB10, member RAS oncogene family)
- RAB1A (RAB1A, member RAS oncogene family)
- RAB35 (RAB35, member RAS oncogene family)
- RAB39B (RAB39B, member RAS oncogene family)
- RAB8A (RAB8A, member RAS oncogene family)
- TBK1 (TANK binding kinase 1)
- TMEM230 (transmembrane protein 230)
